Mitotane
Homo sapiens, Harmonizome dataset CTD Gene-Chemical Interactions

Link: http://ctdbase.org/detail.go?type=chem&acc=D008939
Set type: chemical
Association: gene-chemical associations by manual literature curation
Measurement: association by literature curation

Genes (29):
ABCB1 AR BAX BCL2 BDKRB1 CASP3 CASP7 CCNB1 CREB1 CREBBP CYP11A1 CYP11B1 CYP11B2 CYP2B6 CYP3A4 ELK1 ESR1 GSTP1 IFNB1 NCOA1 NOTCH1 NR1I2 PGR PTGS2 RRM1
SERPINA6 SHBG STAR TP53
